Organism: Macaca mulatta
Source: Gene Ontology annotations
Aspect: biological process
Evidence codes: IEA electronic annotation

Genes annotated directly (1):
- PTPN3 (protein tyrosine phosphatase non-receptor type 3): involved in, IEA

Further genes annotated to more specific terms (3):
RANGRF, CAV3, SLMAP

GO term: regulation of membrane depolarization during action potential
Any process that modulates the rate, frequency or extent of membrane depolarization during an action potential. Membrane depolarization is the process in which membrane potential changes in the depolarizing direction from the resting potential.
Identifier: GO:0098902
Parent terms: is a regulation of membrane depolarization
Regulates: regulates membrane depolarization during action potential
Child terms with annotated genes: regulation of membrane depolarization during cardiac muscle cell action potential (3)
